# glycine betaine biosynthetic process

Organism: Xenopus laevis
Source: Gene Ontology annotations
Aspect: biological process
Evidence codes: IEA electronic annotation

The chemical reactions and pathways resulting in the formation of glycine betaine, N-trimethylglycine.

Genes annotated directly (1):
- chdh.L (choline dehydrogenase L homeolog): acts upstream of or within, IEA

Identifier: GO:0031456
Synonyms: glycine betaine anabolism; glycine betaine biosynthesis; glycine betaine formation; glycine betaine synthesis; N-trimethylglycine biosynthesis; N-trimethylglycine biosynthetic process
Parent terms: is a amino-acid betaine biosynthetic process
